Disease: Short Stature, Facial Dysmorphism, and Skeletal Anomalies with or without Cardiac Anomalies
Species: Rattus norvegicus
Database: Rat Genome Database disease ontology annotations
Identifier: DOID:9004675
Synonyms: SSFSC
Parent terms: is a bone development disease; is a syndrome; is a Dwarfism; is a Craniofacial Abnormalities
Child terms with annotated genes: short stature, facial dysmorphism, and skeletal anomalies with or without cardiac anomalies 1 (1); short stature, facial dysmorphism, and skeletal anomalies with or without cardiac anomalies 2 (1)
Evidence codes: ISO sequence orthology

Genes annotated directly (1):
- Bmp2 (bone morphogenetic protein 2): ISO from ClinVar PMID:25741868

Further genes annotated to more specific terms (1):
Scube3
